Set: GOBP_RNA_EXPORT_FROM_NUCLEUS
Species: Mus musculus
Database: MSigDB 2026.2.Mm, GO biological process
Description: RNA export from nucleus
Exact source: GO:0006405

Members (89):
- 1700017N19Rik
- Akap8l (A kinase anchor protein 8-like)
- Alkbh5 (alkB homolog 5, RNA demethylase)
- Alyref (Aly/REF export factor)
- Alyref2 (Aly/REF export factor 2)
- Alyreffm1 (Aly/REF export factor family member 1)
- Alyreffm10 (Aly/REF export factor family member 10)
- Alyreffm3 (Aly/REF export factor family member 3)
- Casc3 (exon junction complex subunit)
- Chtop (chromatin target of PRMT1)
- Cpsf6 (cleavage and polyadenylation specific factor 6)
- Ddx19a (DEAD box helicase 19a)
- Ddx25 (DEAD box helicase 25)
- Ddx39a (DEAD box helicase 39a)
- Ddx39b (DEAD box helicase 39b)
- Dhx9 (DExH-box helicase 9)
- Eif4a3 (eukaryotic translation initiation factor 4A3)
- Eif4a3l1 (eukaryotic translation initiation factor 4A3 like 1)
- Eif4a3l2 (eukaryotic translation initiation factor 4A3 like 2)
- Eif4e (eukaryotic translation initiation factor 4E)
- Eny2 (ENY2 transcription and export complex 2 subunit)
- Fmr1 (fragile X messenger ribonucleoprotein 1)
- Fyttd1 (forty-two-three domain containing 1)
- Gle1 (GLE1 RNA export mediator)
- Hhex (hematopoietically expressed homeobox)
- Hnrnpa2b1 (heterogeneous nuclear ribonucleoprotein A2/B1)
- Iws1 (IWS1, SUPT6 interacting protein)
- Khdrbs1 (KH domain containing, RNA binding, signal transduction associated 1)
- Magoh (mago homolog, exon junction complex core component)
- Magohb (mago homolog B, exon junction complex core component)
- Mcm3ap (minichromosome maintenance complex component 3 associated protein)
- Mettl14 (methyltransferase 14, N6-adenosine-methyltransferase subunit)
- Mettl3 (methyltransferase 3, N6-adenosine-methyltransferase complex catalytic subunit)
- Ncbp1 (nuclear cap binding protein subunit 1)
- Ncbp2 (nuclear cap binding protein subunit 2)
- Ncbp3 (nuclear cap binding subunit 3)
- Nrde2 (nrde-2 necessary for RNA interference, domain containing)
- Nsun2 (NOL1/NOP2/Sun domain family member 2)
- Nup107 (nucleoporin 107)
- Nup133 (nucleoporin 133)
- Nup153 (nucleoporin 153)
- Nup155 (nucleoporin 155)
- Nup160 (nucleoporin 160)
- Nup188 (nucleoporin 188)
- Nup214 (nucleoporin 214)
- Nup62 (nucleoporin 62)
- Nup62cl (nucleoporin 62 C-terminal like)
- Nup85 (nucleoporin 85)
- Nup88 (nucleoporin 88)
- Nup93 (nucleoporin 93)
- Nup98 (nucleoporin 98)
- Nxf1 (nuclear RNA export factor 1)
- Nxf2 (nuclear RNA export factor 2)
- Nxf3 (nuclear RNA export factor 3)
- Nxf7 (nuclear RNA export factor 7)
- Nxt1 (NTF2-related export protein 1)
- Nxt2 (nuclear transport factor 2-like export factor 2)
- Pabpn1 (poly(A) binding protein, nuclear 1)
- Pcid2 (PCI domain containing 2)
- Phax (phosphorylated adaptor for RNA export)
- Poldip3 (polymerase (DNA-directed), delta interacting protein 3)
- Pom121 (nuclear pore membrane protein 121)
- Pom121l2 (POM121 transmembrane nucleoporin like 2)
- Rae1 (ribonucleic acid export 1)
- Ran (RAN, member RAS oncogene family)
- Ranbp2 (RAN binding protein 2)
- Rasl2-9 (RAS-like, family 2, locus 9)
- Rbm15b (RNA binding motif protein 15B)
- Rbm33 (RNA binding motif protein 33)
- Rbm8a (RNA binding motif protein 8a)
- Sarnp (SAP domain containing ribonucleoprotein)
- Sem1 (SEM1, 26S proteasome complex subunit)
- Setd2 (SET domain containing 2)
- Srsf3 (serine and arginine-rich splicing factor 3)
- Ssb (small RNA binding exonuclease protection factor La)
- Thoc1 (THO complex 1)
- Thoc2 (THO complex 2)
- Thoc2l (THO complex subunit 2-like)
- Thoc3 (THO complex 3)
- Thoc5 (THO complex 5)
- Thoc6 (THO complex 6)
- Thoc7 (THO complex 7)
- Tpr (translocated promoter region, nuclear basket protein)
- Wnk1 (WNK lysine deficient protein kinase 1)
- Xpo1 (exportin 1)
- Xpo5 (exportin 5)
- Xpot (exportin, tRNA (nuclear export receptor for tRNAs))
- Ythdc1 (YTH domain containing 1)
- Zc3h11a (zinc finger CCCH type containing 11A)
